# GO0048854 brain morphogenesis

Organism: Mus musculus
Source: miEAA, miRWalk GO mature

microRNAs (23):
- mmu-miR-17-5p
- mmu-miR-136-5p
- mmu-miR-425-5p
- mmu-miR-15a-5p
- mmu-miR-18a-5p
- mmu-miR-214-3p
- mmu-miR-7b-5p
- mmu-miR-340-5p
- mmu-miR-20a-5p
- mmu-miR-541-5p
- mmu-miR-217-5p
- mmu-miR-486a-5p
- mmu-miR-181a-5p
- mmu-miR-16-5p
- mmu-miR-9-5p
- mmu-miR-216a-5p
- mmu-miR-21a-5p
- mmu-miR-19b-3p
- mmu-let-7b-5p
- mmu-miR-362-5p
- mmu-miR-205-5p
- mmu-miR-301b-3p
- mmu-miR-223-3p
